Organism: Homo sapiens
Source: Enrichr library Elsevier Pathway Collection
Set type: genes taking part in a curated pathway
Resource: http://www.transgene.ru/disease-pathways/

Genes (46):
AKT1 APAF1 ARID1A ATM BAX BCL2 BCL2L1 BRAF BRCA1 CASP9 CCNE1 CTNNB1 ESR1 FBXO5 FOS GSK3B HGF HIF1A HNF1B HRAS JUN MAP2K4 MAPK1 MAPK3 MAPK8
MDM2 MET MSLN MTOR MUC16 MYC NCOA3 PDGFA PDGFB PDGFRA PDGFRB PELP1 PIK3CA PPM1D PPP2R1A PTEN RAF1 RPS6KB1 SRC STAT3 TP53

Set: Proteins Involved in Clear Cell Ovarian Carcinoma
